# muscle fibrillation

Organism: Homo sapiens
Source: Harmonizome dataset HPO Gene-Disease Associations
Set type: phenotype
Association: gene-phenotype associations by mapping disease genes to disease phenotypes
Measurement: association by data aggregation

Fine, rapid twitching of individual muscle fibers with little or no movement of the muscle as a whole. If a motor neuron or its axon is destroyed, the muscle fibers it innervates undergo denervation atrophy. This leads to hypersensitivity of individual muscle fibers to acetyl choline so that they may contract spontaneously. Isolated activity of individual muscle fibers is generally so fine it cannot be seen through the intact skin, although it can be recorded as a short-duration spike in the EMG. (Human Phenotype Ontology, HP_0010546)

Genes (11):
- DYSF (dysferlin)
- SLC52A2 (solute carrier family 52 member 2)
- UBA1 (ubiquitin like modifier activating enzyme 1)
- SMN1 (survival of motor neuron 1, telomeric)
- SH3TC2 (SH3 domain and tetratricopeptide repeats 2)
- RMND1 (required for meiotic nuclear division 1 homolog)
- SLC52A3 (solute carrier family 52 member 3)
- NOP56 (NOP56 ribonucleoprotein)
- ASAH1 (N-acylsphingosine amidohydrolase 1)
- TSPYL1 (TSPY like 1)
- OPTN (optineurin)

Link: http://compbio.charite.de/hpoweb/showterm?id=HP:0010546
